Organism: Mus musculus
Source: Alliance of Genome Resources disease annotations
Evidence codes: IEA electronic annotation

Associated genes (2):
- Cd40lg (CD40 ligand): implicated via orthology, IEA based on CD40LG (Hsa)
- Ung (uracil DNA glycosylase): implicated via orthology, IEA based on UNG (Hsa)

Further genes annotated to more specific terms (17):
Tnfrsf13b Aicda Il6ra Stat6 Ctla4 Zfp341 Dock8 Stat3 H2-Ab1 Mvk Il4ra Cd40 Tyk2 Icos Ikbkg Il6st Ifng

Disease: dysgammaglobulinemia
A selective immunoglobulin deficiency disease that is caused by a reduction in some types of gamma globulins.
Identifier: DOID:11702
Synonyms: dysgammaglobulinemias
Parent terms: is a selective immunoglobulin deficiency disease; is a blood protein disease
Child terms with annotated genes: immunoglobulin alpha deficiency (4); selective IgG deficiency disease (1); hyperimmunoglobulin syndrome (14)
